# PMC8709578-elife-69843-supp3.xlsx-ERα HSF1 E2 1H Vs Ctr-Gene Name HSF1

Organism: Homo sapiens
Source: Enrichr library Rummagene transcription factors
Set type: gene sets mined from supplementary tables of open-access papers
Resource: https://rummagene.com/

Genes (145):
- E2F6 (E2F transcription factor 6)
- WDR93 (WD repeat domain 93)
- ADCY9 (adenylate cyclase 9)
- LMAN1L (lectin, mannose binding 1 like)
- VAMP3 (vesicle associated membrane protein 3)
- CHSY1 (chondroitin sulfate synthase 1)
- AKAP1 (A-kinase anchoring protein 1)
- SULT1A1 (sulfotransferase family 1A member 1)
- KICS2 (KICSTOR subunit 2)
- FBXW10B (F-box and WD repeat domain containing 10B)
- SPOPL (speckle type BTB/POZ protein like)
- CA12 (carbonic anhydrase 12)
- CPB2 (carboxypeptidase B2)
- TOB1 (transducer of ERBB2, 1)
- TNS3 (tensin 3)
- PRKCE (protein kinase C epsilon)
- MAP3K8 (mitogen-activated protein kinase kinase kinase 8)
- SULT1A2 (sulfotransferase family 1A member 2)
- PRSS23 (serine protease 23)
- P2RY2 (purinergic receptor P2Y2)
- COPS8 (COP9 signalosome subunit 8)
- PDXDC2P (pyridoxal dependent decarboxylase domain containing 2, pseudogene)
- IP6K3 (inositol hexakisphosphate kinase 3)
- LYZL1 (lysozyme like 1)
- MPP7 (MAGUK p55 scaffold protein 7)
- TIAM1 (TIAM Rac1 associated GEF 1)
- WWC1 (WW and C2 domain containing 1)
- ESR1 (estrogen receptor 1)
- PRDM1 (PR/SET domain 1)
- SULT1A3 (sulfotransferase family 1A member 3)
- JARID2 (jumonji and AT-rich interaction domain containing 2)
- DNPEP (aspartyl aminopeptidase)
- KRR1 (KRR1 small subunit processome component)
- AXIN1 (axin 1)
- MESP2 (mesoderm posterior bHLH transcription factor 2)
- TIMM29 (translocase of inner mitochondrial membrane 29)
- FAM174B (family with sequence similarity 174 member B)
- TPD52L1 (TPD52 like 1)
- ATP6V1G1 (ATPase H+ transporting V1 subunit G1)
- GREB1 (growth regulating estrogen receptor binding 1)
- NANS (N-acetylneuraminate synthase)
- KCTD6 (potassium channel tetramerization domain containing 6)
- STN1 (STN1 subunit of CST complex)
- OPA3 (outer mitochondrial membrane lipid metabolism regulator OPA3)
- SYT12 (synaptotagmin 12)
- COX6C (cytochrome c oxidase subunit 6C)
- NOXRED1 (NADP dependent oxidoreductase domain containing 1)
- FCN2 (ficolin 2)
- ASB13 (ankyrin repeat and SOCS box containing 13)
- SPTSSB (serine palmitoyltransferase small subunit B)
- MAK (male germ cell associated kinase)
- GRHL2 (grainyhead like transcription factor 2)
- TSEN2 (tRNA splicing endonuclease subunit 2)
- HS3ST3A1 (heparan sulfate-glucosamine 3-sulfotransferase 3A1)
- SVIL (supervillin)
- TMEM120B (transmembrane protein 120B)
- NHSL1 (NHS like 1)
- LYPD6 (LY6/PLAUR domain containing 6)
- FOXC1 (forkhead box C1)
- MIDEAS (mitotic deacetylase associated SANT domain protein)
- TIMCC (TIM double twin CX3C motif chaperone)
- PDPR (pyruvate dehydrogenase phosphatase regulatory subunit)
- B3GALNT1 (beta-1,3-N-acetylgalactosaminyltransferase 1 (Globoside blood group))
- AMZ1 (archaelysin family metallopeptidase 1)
- SPPL2A (signal peptide peptidase like 2A)
- SEMA3C (semaphorin 3C)
- ATXN7L3B (ataxin 7 like 3B)
- SIGLEC15 (sialic acid binding Ig like lectin 15)
- OR6B3 (olfactory receptor family 6 subfamily B member 3)
- KIF21A (kinesin family member 21A)
- PDZK1P1 (PDZ domain containing 1 pseudogene 1)
- FOSL2 (FOS like 2, AP-1 transcription factor subunit)
- TGFA (transforming growth factor alpha)
- CTBP2 (C-terminal binding protein 2)
- CDH1 (cadherin 1)
- NAT9 (N-acetyltransferase 9)
- PAK4 (p21 (RAC1) activated kinase 4)
- ADORA3 (adenosine A3 receptor)
- GATA4 (GATA binding protein 4)
- CD47 (CD47 molecule)
- TMPRSS4 (transmembrane serine protease 4)
- CAP2 (cyclase associated actin cytoskeleton regulatory protein 2)
- CDH12 (cadherin 12)
- SBNO2 (strawberry notch homolog 2)
- YBEY (ybeY metalloendoribonuclease)
- LYZL2 (lysozyme like 2)
- TRPS1 (transcriptional repressor GATA binding 1)
- HES1 (hes family bHLH transcription factor 1)
- MRPS23 (mitochondrial ribosomal protein S23)
- MYOF (myoferlin)
- ELF3 (E74 like ETS transcription factor 3)
- OR6B2 (olfactory receptor family 6 subfamily B member 2)
- TFAP2C (transcription factor AP-2 gamma)
- MAF (MAF bZIP transcription factor)
- FBXW10 (F-box and WD repeat domain containing 10)
- CTSD (cathepsin D)
- ADAMTSL3 (ADAMTS like 3)
- CABLES1 (Cdk5 and Abl enzyme substrate 1)
- PREX1 (phosphatidylinositol-3,4,5-trisphosphate dependent Rac exchange factor 1)
- XRCC3 (X-ray repair cross complementing 3)
- MAX (MYC associated transcriptional regulator X)
- GPR68 (G protein-coupled receptor 68)
- SULT1A4 (sulfotransferase family 1A member 4)
- ZFHX3 (zinc finger homeobox 3)
- ALDOA (aldolase, fructose-bisphosphate A)
- CDH18 (cadherin 18)
- CAMTA1 (calmodulin binding transcription activator 1)
- EPS15L1 (epidermal growth factor receptor pathway substrate 15 like 1)
- CUEDC1 (CUE domain containing 1)
- NAIF1 (nuclear apoptosis inducing factor 1)
- PIP4K2A (phosphatidylinositol-5-phosphate 4-kinase type 2 alpha)
- AOPEP (aminopeptidase O (putative))
- GPR37L1 (G protein-coupled receptor 37 like 1)
- TFF1 (trefoil factor 1)
- DNAJB6 (DnaJ heat shock protein family (Hsp40) member B6)
- UPK3A (uroplakin 3A)
- PNPLA7 (patatin like domain 7, lysophospholipase)
- ARFGEF1 (ARF guanine nucleotide exchange factor 1)
- E2F8 (E2F transcription factor 8)
- ZFP36L1 (ZFP36 like 1 zinc finger CCCH-type)
- FGF3 (fibroblast growth factor 3)
- PDZK1 (PDZ domain containing 1)
- PDXDC1 (pyridoxal dependent decarboxylase domain containing 1)
- CCDC138 (coiled-coil domain containing 138)
- FCN1 (ficolin 1)
- MMP17 (matrix metallopeptidase 17)
- TBKBP1 (TBK1 binding protein 1)
- IGFBP4 (insulin like growth factor binding protein 4)
- NYAP2 (neuronal tyrosine-phosphorylated phosphoinositide-3-kinase adaptor 2)
- SLC39A8 (solute carrier family 39 member 8)
- CACNG4 (calcium voltage-gated channel auxiliary subunit gamma 4)
- GCLC (glutamate-cysteine ligase catalytic subunit)
- RAB15 (RAB15, member RAS oncogene family)
- LHX4 (LIM homeobox 4)
- ODF1 (outer dense fiber of sperm tails 1)
- GNA14 (G protein subunit alpha 14)
- LOXL1 (lysyl oxidase like 1)
- LAMA3 (laminin subunit alpha 3)
- SNTB1 (syntrophin beta 1)
- EEIG1 (estrogen-induced osteoclastogenesis regulator 1)
- PAPSS2 (3'-phosphoadenosine 5'-phosphosulfate synthase 2)
- GSE1 (Gse1 coiled-coil protein)
- TMEM11 (transmembrane protein 11)
- PRKAG2 (protein kinase AMP-activated non-catalytic subunit gamma 2)
- NR2F2 (nuclear receptor subfamily 2 group F member 2)

Study: PMC8709578
